F13A1 (Homo sapiens): relations recorded in MSigDB transcription factor motif sets

F13A1 has its expression controlled by ESR1; HNF1A; MAZ; MEF2A; SPZ1.